Organism: Homo sapiens
Source: ChEA3 tissue library, urinary
Content: genes co-expressed with the factor in samples of this tissue

Co-expressed genes (300):
C1orf52 HAT1 AIRIM PSMD12 RRP15 BRIX1 PPAT MRPL3 PNO1 EXOSC9 MRM2 MAD2L1 WDCP DDX20 GTPBP4 RAE1 TRMT10C TIMM8A DENR TIMCC DBR1 GGPS1 MRTO4 COMMD2 TMA16
COIL TFAM NIP7 CCT6A DDIAS PSMB2 NSL1 VBP1 USP39 NIFK EIF2B3 EEF1E1 RIOK2 RPF2 PCGF6 SSBP1 C10orf88 DBF4 RAN YRDC C4orf46 CHAC2 GNL2 RFC4 TSR1
CHEK1 FARSB ASNSD1 ABCE1 PSMD14 LIN9 BCCIP UCHL5 MTHFD2 YTHDF2 SAAL1 BCAS2 PIGW DDX47 PUS7 H2AZ1 ZWILCH NRAS DESI2 POLR1C LRRC40 VPS33A STRAP NOL11 DUSP12
BBS7 DDX18 OLA1 SSB LRR1 NAE1 MIS12 FBXO45 DTL DCK TSN PPIL1 ALG8 SNRPA1 MAGOHB CCT4 MRPS10 RBM34 PAICS DSN1 TIMM17A CENPQ SPRTN CBX3 TRMT10A
ACTL6A RFC2 SNRNP40 NUP54 GLRX3 GLMN TARS1 RPP30 RAD1 CDK1 UTP18 TIPIN ACP1 FBXO5 MTIF2 SKA2 MRPL30 BUB3 RAD51AP1 RNF8 PRPF4 LBR SCML2 MCM6 PLAAT1
LTV1 NIF3L1 AKIRIN1 CACYBP PLK4 CCNA2 RNASEH1 NME1 SRP9 GINS2 KPNA2 NEIL3 RUMY4 PRDX4 NUFIP1 HDAC2 TSNAX POLR1F SRP72 LYAR TIPRL ORC1 POLR1B GAR1 MRPL47
RPA2 MSH6 VTA1 CIP2A MZT1 CNIH4 GNPAT CCDC138 ILF2 AUNIP THUMPD2 TMEM237 NOLC1 PRIM1 CPOX CTPS1 KNSTRN DCLRE1B CEP20 GTF2H3 WDR3 BYSL DIMT1 BIRC5 UBE2T
GTPBP8 GMNN SUMO1 PTGES3 PRPF38A MND1 CDC7 PAK1IP1 NDC1 GMPS PSMA4 RSL1D1 METTL2A NUP93 PBK CDC6 KIF18A SAE1 PSMD1 ZFP69B NUF2 TOE1 NOC3L TTC27 SUPV3L1
ENOPH1 HAUS1 BORA SF3A3 SPDL1 ERCC6L RFC5 MCUB SIKE1 CCT5 CCNJ ZCCHC10 PWP1 GPATCH11 CDK4 PDRG1 NDUFAF4 NCAPG2 GEMIN7 CDC23 ECT2 CHST10 TDG EIF2S2 ABCF2
METTL5 SLBP WDR75 MPHOSPH6 DSCC1 C8orf33 MASTL INTS7 NUDT15 CCNB1 ARL6IP6 ZKSCAN5 RPAP3 PLRG1 CENPA NOP16 SRP19 KBTBD8 AEN USP1 CNOT9 SMG8 EIF3I HNRNPR NUDT11
DDX21 FEN1 CCDC43 DEPDC1 DNAJC8 EMC8 PPIH MLF1 MRPS22 EME1 EXOSC8 CDKN3 IFT56 TTC4 COPS3 MORF4L2 PSMC3IP KIF4A TAF5 CDCA7 RRP36 TRIAP1 PPP1R8 SLC36A4 CENPH
RAD51 SF3B6 GINS1 CENPU FXN PHF5A WDR43 GLRX2 PGBD1 EBNA1BP2 MTF2 XRCC6 DKC1 ABT1 POLE3 CCT3 RAB4A CKAP2 SDE2 AATF TOMM20 NUP88 GLO1 ATIC PSMC1

Transcription factor: E2F6 (E2F transcription factor 6)
